Curated gene-disease associations, DisGeNET
Organism: Homo sapiens
Each line gives the genes, then the name.

UFM1 -> LEUKODYSTROPHY, HYPOMYELINATING, 14
EPRS1 -> LEUKODYSTROPHY, HYPOMYELINATING, 15
TMEM106B -> LEUKODYSTROPHY, HYPOMYELINATING, 16
AIMP2 -> LEUKODYSTROPHY, HYPOMYELINATING, 17
POLR3B -> LEUKODYSTROPHY, HYPOMYELINATING, 8, WITH OR WITHOUT OLIGODONTIA AND/OR HYPOGONADOTROPIC HYPOGONADISM
RARS1 -> LEUKODYSTROPHY, HYPOMYELINATING, 9
ACER3 -> LEUKODYSTROPHY, PROGRESSIVE, EARLY CHILDHOOD-ONSET
CLCN2 -> LEUKOENCEPHALOPATHY WITH ATAXIA
SCP2 -> LEUKOENCEPHALOPATHY WITH DYSTONIA AND MOTOR NEUROPATHY
SNORD118 -> LEUKOENCEPHALOPATHY, BRAIN CALCIFICATIONS, AND CYSTS
AARS2 -> LEUKOENCEPHALOPATHY, PROGRESSIVE, WITH OVARIAN FAILURE
SLC9A1 -> LICHTENSTEIN-KNORR SYNDROME
SCNN1A -> LIDDLE SYNDROME 3
LIG4, XRCC4 -> LIG4 Syndrome
HNRNPDL -> LIMB-GIRDLE MUSCULAR DYSTROPHY, TYPE 1G (disorder)
TP63 -> LIMB-MAMMARY SYNDROME
COX7B -> LINEAR SKIN DEFECTS WITH MULTIPLE CONGENITAL ANOMALIES 2
NDUFB11 -> LINEAR SKIN DEFECTS WITH MULTIPLE CONGENITAL ANOMALIES 3
FLAD1 -> LIPID STORAGE MYOPATHY DUE TO FLAVIN ADENINE DINUCLEOTIDE SYNTHETASE DEFICIENCY
PLIN1 -> LIPODYSTROPHY, FAMILIAL PARTIAL, TYPE 4
CIDEC -> LIPODYSTROPHY, FAMILIAL PARTIAL, TYPE 5
LIPE -> LIPODYSTROPHY, FAMILIAL PARTIAL, TYPE 6
LMNB2 -> LIPODYSTROPHY, PARTIAL, ACQUIRED, SUSCEPTIBILITY TO
MEN1 -> LIPOMA, SOMATIC
APOE -> LIPOPROTEIN GLOMERULOPATHY
LIPT1 -> LIPOYLTRANSFERASE 1 DEFICIENCY
NDE1 -> LISSENCEPHALY 4
LAMB1 -> LISSENCEPHALY 5
KATNB1 -> LISSENCEPHALY 6 WITH MICROCEPHALY
CDK5 -> LISSENCEPHALY 7 WITH CEREBELLAR HYPOPLASIA
TMTC3 -> LISSENCEPHALY 8
RELN -> LISSENCEPHALY SYNDROME, NORMAN-ROBERTS TYPE
TRMU -> LIVER FAILURE, INFANTILE, TRANSIENT
LMNA -> LMNA-related cardiocutaneous progeria syndrome
SMAD3 -> LOEYS-DIETZ SYNDROME 3
TGFB2 -> LOEYS-DIETZ SYNDROME 4
KCNJ5 -> LONG QT SYNDROME 13
CALM1 -> LONG QT SYNDROME 14
CALM2 -> LONG QT SYNDROME 15
SCN5A -> LONG QT SYNDROME 3
